Organism: Danio rerio
Source: Alliance of Genome Resources disease annotations
Evidence codes: IEA electronic annotation

Associated genes (2):
- tmem107 (transmembrane protein 107): implicated via orthology, IEA based on TMEM107 (Hsa)
- tmem107l (transmembrane protein 107 like): implicated via orthology, IEA based on TMEM107 (Hsa)

Disease: orofaciodigital syndrome XVI
An orofaciodigital syndrome that has material basis in homozygous or compound heterozygous mutation in the TMEM107 gene on chromosome 17p13.
Identifier: DOID:0080254
Synonyms: OFD16; OFDS XVI; oral-facial-digital syndrome, type XVI
Parent terms: is a autosomal recessive disease; is a orofaciodigital syndrome
